PMC2988702-1755-8794-3-49-S2.XLS-Final 1026 ROS-Diabetes targets-Additional File 2 The List Of 1 026 ROS-Diabetes Targets ROS1
Homo sapiens, Enrichr library Rummagene kinases

Study: PMC2988702
Set type: gene sets mined from supplementary tables of open-access papers
Resource: https://rummagene.com/

Genes (1045):
CASP7, BLVRA, MT-ND4, CYP11B1, RPS6KB1, IFI30, RRM1, F10, IL1R1, LAP3, GGTLC3, MSRB2, MAPK1, BTLA, POMC, TRPC5, TXN2, ALPP, ADH1A, MMP13, MB, FOLH1B, CYC1, CD8A, VTI1B,
G6PD, CSAD, GREM1, GNAS, SERPINB2, GSTCD, CCN1, MAP2K5, SLC25A1, ATF2, RBFOX2, EXT1, TPO, NID1, ALPI, UCP3, RAC1, EDNRB, TSHB, BORA, SHMT2, PKN1, IL6R, OTC, F2,
NFKBIA, ADM, TRAC, ACACA, SUMO2, MCL1, NPY, HBA2, SLC25A27, INPPL1, CD69, HNF4A, TOP1, TNNI3, DDIT3, NEUROD1, PRDX3, IDH3B, NDUFA1, PFN3, WASF1, HFE, CES1P1, ACOT11, GOT1,
SDHC, CDH7, PTPRN, CDC42, BCL2A1, PRKG1, TBXAS1, PLIN1, QDPR, MYH7, PDPK2P, VAMP7, PPY, SLC2A14, HPR, RELB, STAT3, CCND1, MAP2K4, AGER, TNF, NR3C2, HIF1A, FOS, GP2,
DHDDS, HSPA1A, NPHS2, IL3, SERPINE2, PLCG1, ITGAX, NT5C1A, PDE1C, GJA4, TJP1, GRM7, RAG2, SLC2A5, ACADVL, YWHAZ, DDIT4, PPARD, PDIA3, WAS, CYP4A22, DDAH1, TGFB1, OGG1, NGF,
ANXA2P2, CSF1, AGT, PRKAR1A, LGALS3, DCXR, MAOB, SLC25A20, STAB1, DCT, GHR, PRKAA1, APOB, ASL, STAB2, IL3RA, SERPINE1, LOX, REN, VCAN, TIMP1, VWF, MAPK14, PYY, GSTA5,
GPX1, CASP1, CXCL12, MECP2, TLE4, NCF2, PDHX, CXCR4, LANCL1, NCK1, CCL20, HRAS, CDK4, NFKB1, BCL2L1, PRKCD, GCG, PRKAB2, ATP5F1A, CD14, ADH1C, SMARCA4, GAMT, PTGFR, OCLN,
PLN, KDR, AHCY, SCAP, NR1H3, LYN, HMOX1, DBF4, ETFA, IL12A, CS, ACOX3, HPRT1, KEAP1, WNT1, PYGM, HMGB1, NOS1, PFKM, MDH2, MMP2, AKAP6, LIPE, IKBKE, SELP,
CASP9, TFB2M, CSNK1A1, BDNF, KCNN1, GYPA, PPID, SRA1, ABL2, ALB, SUMO3, TH, PIN1, MBL2, ADD1, LPO, FGF18, FLT4, SGCB, KLRG1, S100B, ITGB4, SHC4, GAD1, GRIK1,
TNFRSF10D, GRM3, ALCAM, HAO1, IGF2, PPP1R12A, MMP9, MAF, DMGDH, SLC37A4, GRIA4, LEPR, GSK3B, GRIA1, ACTA1, PLAU, ADAM17, SOD3, NOXO1, COQ7, NDUFS4, SHC2, NR3C1, ESAM, JAK1,
KMT2A, EPHX2, MT-CO1, FGF5, SLC7A2, BMP4, PEX5, MYD88, CYP2C9, LTF, TNFRSF25, MYOD1, FASLG, IGSF1, RET, NOX4, CTSL, COX5A, NKRF, CTRL, OGT, HBE1, AOC3, CD36, CCNC,
PGAM2, PLAT, REL, CCL2, SRC, TNFRSF10C, SNAP23, TIMM44, GLUD1, PLG, GLRX2, G6PC1, GPX3, GPI, ADIPOR2, CASP8, ABCB1, ARFGAP1, MYBPC3, DAXX, ITGB2, GCK, KCNN2, MKI67, NOS2,
CUZD1, TIMM22, OXCT1, F2R, SYK, SLC7A1, RCN2, NCOR1, GGT3P, ADH1B, ANXA2, VDAC1, CYBB, MMP10, CYP2C18, RHOA, CRP, CPT1A, MIF, ANGPTL4, PNPLA2, INSR, HSPD1, PRKCZ, THBD,
AGTR1, SP3, EDN1, APAF1, EEF1A2, NEUROG3, VHL, RACGAP1, ABCC2, SHC1, PDK1, AIFM1, SMAD2, ETFDH, FMN1, PDHA1, EP300, GSTA3, TRADD, GGTLC1, MLYCD, IRS2, PPARA, CD68, RAC2,
NUDT6, CKB, ADCYAP1, FADD, NT5C, SLC6A12, SLC19A2, ARNT, CAST, NOX3, GPX4, FOXO4, GFPT1, LEPROT, PIK3CA, CSF2, FASN, DIABLO, SLC25A14, GGT2P, FLT1, MAPK10, FTH1, SIM2, TYR,
CFLAR, COL2A1, PLIN2, CTSB, MT-ND3, NDUFB7, CXCR2, GIP, CD5, GPD1, DCN, CTSG, FAS, UBE2V2, DGKA, CD40, PBLD, ECH1, FOLR3, SMAD4, DUOX2, HGF, CDKN1A, ASS1, FOLR1,
CISD1, RELA, ALOX12, RNF19A, POR, CSF3, SIRT1, GPAM, PSPH, SCARA3, NNT, IL23A, DLD, AK2, BTK, POMGNT1, MT3, SQSTM1, GRM2, SFTPA2, AHSG, MSRA, CTSD, GPX5, FCGR3A,
NRF1, GRIA3, PDGFRA, PRKCA, RIPK1, FH, ABCA1, IQGAP1, CBR1, NCF4, PRDX5, IAPP, ERRFI1, MMP21, GAPDH, EGR1, CYP19A1, APOA1, AGTR2, CAV3, CP, DAG1, PTGES, SLC17A5, SETD2,
PTPN6, CAPN10, PTGIS, CASP6, MT-CO3, PTK2B, HSPG2, HJV, ACTB, OLR1, CRK, GLO1, JAK2, VAMP2, SLC25A10, TANK, VIPR1, CREB1, NPPA, TNFSF13B, GAA, CDK6, RGN, HBB, XIAP,
ACE, TMPRSS15, MYL6B, CASP2, SUMO1, MAP2K6, MYB, KCNMA1, SST, B2M, PLS3, PTH, AK1, TCF7L2, FKBP4, EPX, COX4I1, SUCLG2, SULT1E1, ACHE, JAK3, TNFRSF11A, MCM5, DR1, NTF3,
FCGR3B, PGM1, SIRT2, CYCS, ACAN, CYP4A11, TRA, NPTX2, CYBA, ACTN4, TRIM63, HSPB1, GCLC, PDHB, SRGN, EIF2A, ALPG, SETD7, VASP, ACADL, EDNRA, GPX7, CREBBP, HTR2A, WT1,
EIF2AK2, ACP2, TFAP2A, TRAF6, IRS1, ADIPOQ, PCK1, SMAD7, STK11, CCN2, ITGAM, TYK2, ABCC1, HSD17B10, GTF3A, RAPGEF3, FOLR2, DNASE1, ECE1, COL1A1, PRKCB, GCKR, ELP1, COQ9, HSPA5,
JUN, HEXA, ACAA1, PARP1, PDXP, PTS, PRTN3, PRL, NQO1, PML, VTN, GCLM, GCA, PTPRU, PAX3, GSTA1, RETN, PON1, MPO, GLS, CYP2C19, FCGR2A, NEIL1, SOD2, ME1,
GSTP1, HMGCR, CYP2E1, ATP5F1E, GSX1, PTPN11, MMP7, CTDP1, PRKCSH, PTPN1, GLA, CD34, HBD, PRDX6, CLPX, SNAP25, PECAM1, HTR2B, STAT5B, NR1H2, DDO, BMP2, CD4, IFNG, LDLR,
TNFRSF10B, MFN2, HSP90AA1, FLOT2, TP53, EIF2S1, RAP1A, E2F2, APOD, CYP11B2, PPP1CA, IL2, TIMM23B, H6PD, VEGFA, TIMM23, DPP4, SDHB, OGDH, PFKL, SLC5A1, OGA, GCH1, SMPD2, GALNS,
ELN, TEK, UBE2I, UQCR11, APEX1, CD7, GADD45A, IL4, ATP6AP2, ITGAL, CAPN1, STAT1, PRKD1, DGKD, SLC5A2, DYSF, ELANE, COL5A2, BIRC3, CAV1, CASP3, CEBPA, MEF2D, RAD52, GGH,
ACADS, UCP2, PDX1, SLC7A10, PLA2G1B, AMBP, TFRC, LCK, IDE, FCAMR, LPL, CADM1, ACTR3, HSF1, RNF123, MAPT, DUOX1, UBA2, DIAPH1, LAMC1, GPX2, MUC1, BAX, HDAC1, TGFA,
NCF1C, EDA, TNFSF11, MAP3K1, VAMP8, PC, MTF1, FGFR2, MAP3K5, SOD1, CAT, HSD11B1, FBXO32, FOXO3, CDH5, PPARG, MAP3K14, MAPK8, SMAD3, HSP90AA4P, AQP8, TFAM, ATP2B2, OPRD1, HBEGF,
BGLAP, ERN1, BAK1, IKBKB, HMBS, MARK2, NCOR2, HK2, ABCB4, CDK20, ALDH3A2, SPR, PITX3, MMP20, SYNPO, TSC2, MT-CYB, NPHS1, PDGFB, ANGPT2, HADH, ITIH2, B3GLCT, ATP4A, MT-CO2,
ABAT, AVP, SFTPA1, CYP2B6, NT5E, BMP1, ID1, SIN3A, ITIH4, CD19, EDN2, PDGFA, H2AC25, EHHADH, PTGS2, TPH1, CHRNA9, KCNJ1, SLC2A1, PPARGC1A, MGP, EPO, FKBP5, ENO3, PDE5A,
PDGFRB, PTPRN2, KLF2, APP, CHPT1, MAPKAPK2, SHH, IL1A, SERPINC1, GCHFR, GHRL, SLC2A2, PDP1, COL4A1, STAT5A, GSTM2, GFAP, TNFRSF1B, NOX1, RHOD, ACO1, UCP1, CHAT, RAF1, POLG2,
NOXA1, NFAT5, GSS, CTSV, AKR1B1, PLPP3, PHB1, RBP1, SCD, TFB1M, TNFAIP3, HBA1, ATP5PB, PRKAA2, DICER1, FXN, COQ10A, BIRC2, ATF3, TNFRSF11B, IGF1, ITGA2, PTEN, PPARGC1B, ECHS1,
SARDH, PGAM1, TF, MLXIPL, HP, SCARB1, CASD1, PLPP1, PDK4, ADIPOR1, IKBKG, IREB2, CPT2, ANGPT1, PTPRF, COX7A1, CYP1A1, ITGA1, TXNIP, MARCKS, MDM2, MAT1A, RAD51, GGTLC2, TXN,
FN1, NCF1B, CD44, ACSS2, XDH, CCL5, GYPE, SLC2A3, GLUD2, TIMM17A, PRPF3, AASS, NCOA1, SDHD, RPS27A, CHUK, PHKA2, CYB5A, GAD2, ACTG1, CAPN3, PTGER1, TLR4, OAT, DDTL,
CDKN1B, DDT, CYP7A1, TERT, ALDOB, FGF2, ATF4, CES1, TBK1, EGFR, SLC2A4, ATP12A, VAMP3, PEA15, EEF1A1P5, ACO2, HPSE, EDN3, GYPB, SDS, DDOST, MAP2K1, ABCG2, SLC25A4, CYP20A1,
P4HB, SSBP1, SLC25A5, GSR, KCNN3, DHFR, IL6, MIOX, DAO, CNBP, COMT, DNM1L, GDNF, FABP2, MAPK7, HAGH, MYH14, ENO1, GGT1, ENG, MAPK3, PTX3, IL24, VCL, PDPK1,
BIK, PLCB1, BCL2, THY1, CD9, EGF, IL2RA, CDKN3, DYNC1H1, MAPK9, GPT, BBS9, HDAC4, HMOX2, AQP2, SDHA, PCNA, FOXO1, PAH, PCBD1, GPLD1, C1QBP, MT-ATP6, LGALS4, SPP1,
PKM, GHSR, F7, APOE, CDKN2A, PYY3, MYLK3, KIF2A, CNTF, SPTLC1, VIM, MMP3, NFKB2, MAPK12, NAA10, IGFBP3, NSMAF, THBS1, FADS2, DIAPH2, RYR2, ALDH1A1, GNMT, IDH1, IL18,
BIRC8, NHERF2, CKM, SOX13, PIAS1, PKLR, HSPA9, CD46, TRAF4, INS, PTPRC, IL10, LEFTY2, AKR1A1, TAC1, GLS2, S100A1, POLG, SORD, LEP, IL1B, CDKN2B, PGAM4, FGF1, DMD,
MIP, HDAC9, AKT1, KIT, FUS, DNTT, NCAM1, DNMT1, VIP, ABL1, TNFRSF1A, TKT, CDK2, VEGFD, NFE2L2, GRB2, AGRN, DHFR2, ICAM1, PRKAR2A, TBXA2R, TRPC3, GSTA2, ALOX15, SP1,
TNFRSF10A, ANXA5, MAFA, ACOX1, JUND, VCAM1, EEF1A1, DES, SERPIND1, TPI1, PTK2, NOS3, KRAS, SUV39H1, GNAQ, PIK3CG, MYLK, PCK2, MAP2K3, PIK3R1, PTGS1, MMP1, TRIB3, FOLH1, MEF2C,
MSX2, SPI1, RARA, ITGB1, ADCY1, ACTC1, TFEC, SAE1, ACADM, APOA4, RXRA, FKBP1B, CAPN2, PGK1, ATP5F1EP2, TG, MT-ND2, NCF1, MYH6, SERPINF1
